microRNA set: Herpes simplex infection
Species: Homo sapiens
Database: miEAA, miRPathDB KEGG mature

microRNAs (24):
hsa-miR-381-5p, hsa-miR-223-3p, hsa-miR-139-5p, hsa-miR-30d-5p, hsa-miR-98-5p, hsa-miR-146a-5p, hsa-miR-21-5p, hsa-miR-3671, hsa-miR-30c-5p, hsa-miR-15b-5p, hsa-miR-887-3p, hsa-miR-607, hsa-miR-451a, hsa-miR-125a-5p, hsa-miR-152-3p, hsa-miR-107, hsa-miR-203a-3p, hsa-miR-935, hsa-miR-450a-5p, hsa-miR-34a-5p, hsa-miR-6841-5p, hsa-miR-622, hsa-miR-2909, hsa-miR-155-5p
